GO term: cAMP-dependent protein kinase complex
Species: Canis lupus familiaris
Database: Gene Ontology annotations
Description: An enzyme complex, composed of regulatory and catalytic subunits, that catalyzes protein phosphorylation. Inactive forms of the enzyme have two regulatory chains and two catalytic chains; activation by cAMP produces two active catalytic monomers and a regulatory dimer.
Identifier: GO:0005952
Synonyms: 3',5' cAMP-dependent protein kinase complex; 3',5'-cAMP-dependent protein kinase complex; adenosine 3',5'-cyclophosphate-dependent protein kinase complex; cyclic AMP-dependent protein kinase complex
Parent terms: is a intracellular protein-containing complex; is a serine/threonine protein kinase complex
Aspect: cellular component
Evidence codes: IBA biological aspect of ancestor; IEA electronic annotation

Genes annotated directly (4):
- AKAP14 (A-kinase anchoring protein 14): part of, IBA; IEA
- PRKACB (protein kinase cAMP-activated catalytic subunit beta): part of, IEA
- PRKAR2B (protein kinase cAMP-dependent type II regulatory subunit beta): part of, IEA
- PRKX (protein kinase X-linked): part of, IBA; IEA

Genes annotated directly: part of, IEA; IBA (4):
- PRKACA (protein kinase cAMP-activated catalytic subunit alpha)
- PRKAR1A (protein kinase cAMP-dependent type I regulatory subunit alpha)
- PRKAR1B (protein kinase cAMP-dependent type I regulatory subunit beta)
- PRKAR2A (protein kinase cAMP-dependent type II regulatory subunit alpha)
